semaphorin-plexin signaling pathway (GO:0071526)
Mus musculus, miEAA, GO Annotations indirect mature

microRNAs (100):
mmu-miR-759, mmu-miR-466c-3p, mmu-miR-675-3p, mmu-miR-344g-5p, mmu-miR-297c-5p, mmu-miR-136-5p, mmu-miR-200a-3p, mmu-miR-541-5p, mmu-miR-804, mmu-miR-3104-3p, mmu-miR-343, mmu-miR-301b-3p, mmu-miR-1969, mmu-miR-466e-5p, mmu-miR-139-3p, mmu-miR-377-3p, mmu-miR-466p-3p, mmu-miR-3967, mmu-miR-743b-3p, mmu-miR-449b, mmu-miR-466a-3p, mmu-miR-30e-5p, mmu-miR-466h-3p, mmu-miR-17-5p, mmu-miR-297b-5p,
mmu-miR-19b-3p, mmu-miR-1b-5p, mmu-miR-466a-5p, mmu-miR-223-3p, mmu-miR-1946a, mmu-miR-3078-5p, mmu-let-7b-5p, mmu-miR-3082-5p, mmu-miR-124-3p, mmu-miR-1199-5p, mmu-miR-190a-5p, mmu-miR-34b-5p, mmu-miR-709, mmu-miR-1894-5p, mmu-miR-1946b, mmu-miR-3089-3p, mmu-miR-148a-3p, mmu-miR-449a-5p, mmu-miR-194-5p, mmu-miR-466o-3p, mmu-miR-743a-3p, mmu-miR-342-3p, mmu-miR-511-3p, mmu-miR-5135, mmu-miR-9-5p,
mmu-miR-380-3p, mmu-miR-329-3p, mmu-miR-467g, mmu-miR-142a-3p, mmu-miR-452-3p, mmu-miR-34a-5p, mmu-miR-5121, mmu-miR-876-5p, mmu-miR-742-3p, mmu-miR-466b-3p, mmu-miR-26a-5p, mmu-miR-3473c, mmu-miR-466m-3p, mmu-miR-692, mmu-miR-665-3p, mmu-miR-3474, mmu-miR-362-5p, mmu-miR-297b-3p, mmu-miR-15a-5p, mmu-miR-24-3p, mmu-miR-546, mmu-miR-7b-5p, mmu-miR-3076-5p, mmu-miR-149-5p, mmu-miR-139-5p,
mmu-miR-539-5p, mmu-miR-449c-5p, mmu-miR-340-5p, mmu-miR-466i-3p, mmu-miR-466i-5p, mmu-miR-1198-5p, mmu-miR-466l-5p, mmu-miR-297a-5p, mmu-miR-5123, mmu-miR-764-5p, mmu-miR-466d-5p, mmu-miR-1187, mmu-miR-466e-3p, mmu-miR-1195, mmu-miR-758-3p, mmu-miR-3089-5p, mmu-miR-3092-3p, mmu-miR-34c-5p, mmu-miR-466p-5p, mmu-miR-466d-3p, mmu-miR-466k, mmu-miR-362-3p, mmu-miR-181a-5p, mmu-miR-324-3p, mmu-miR-706
